Organism: Homo sapiens
Source: ChEA3 tissue library, ovary
Content: genes co-expressed with the factor in samples of this tissue

Co-expressed genes (300):
RP11-496I2.7, FOXD4, CENPVL3, C1QL4, RP11-697E2.12, ADRA1D, FOXP4, ARX, CMTM5, LRRC4B, FOXD4L1, RAX2, AC112497.1, TECPR2, PCDHA2, ALX4, RP11-736N17.11, NHLRC4, GPR20, BRI3P1, TMEM132E, RPL5P7, TSSK2, NRXN2, SIX6,
RBMXL3, VWFP1, PCDH8, KCNC1, TPBGL, CGB1, C1QTNF4, GLI2, CTB-180A7.8, HOXD13, RP11-644F5.12, RP11-460E7.8, SEMA3G, RP11-46I1.2, SLIT1, ZNF786, RP11-670N15.2, AC004840.8, CCDC78, SLC22A12, GARS1P1, MATN4, MAFIP, RP11-325L12.3, RP11-496I2.4,
KCNG3, LGI3, MXRA5Y, TELO2, RIPPLY1, CASKIN1, NRTN, PRRT4, LRRTM1, PAX2, ZNF282, SPSB3, GPRC5B, LHX1, WDR25, EEF1B2P7, NAA60, RP11-49P4.7, VPS37D, PCDHA1, FLRT1, ROR2, RP13-395E19.2, GRK1, OAF,
DPYSL4, ZNF648, CD248, AP000593.5, RPL36P18, AC007389.1, MAPK8IP3, PCDHB18P, GSTP1P1, ARMC5, MED12, PRKAR1B, H4C10P, ZNF703, ZNF212, GOLGA2P8, FAM27E2, MAG, ZNF425, VASN, EBLN1, P3H3, ESPNL, ZNF205, CPNE6,
KCNF1, AC009336.19, MLST8, RPS2P28, FGFR1, KCP, TCF7L1, RTN4R, CTNNA2, DNAAF5, PCGF2, ZBTB12, AP002884.2, GLIS2, KRABD3, RP11-747H12.4, SLC18A3, CCDC71, CHTF18, SCN5A, ZNF598, TNRC18, DIO3, CHRNA1, ALK,
TRIL, ATP2B3, CACNG5, RP11-69A21.2, ASB12, WNT9A, GM2AP1, SNX18P25, CENPVL1, RP11-141O19.1, ST8SIA2, AC009517.2, RP11-335E8.1, MTCO2P8, KCND3, PDK2, MYADML2, RHBDL1, RP11-552E4.5, MCCD1P2, CLCP1, AP000344.4, RP11-293B20.2, BCAN, GPSM1,
CHRNG, NRGN, RP4-539M6.18, SYNGR4, LA16C-306E5.2, RCOR2, TCF3, PCDHA7, AC009133.22, SOX21, PFN3, AC010975.2, SSPOP, BTBD17, HS6ST1P1, LLGL1, INTS1, OR4E1, DVL3, FUS, PYY, RP11-100G15.7, NOTCH3, RNF157, HOXD9,
GRM4, E4F1, TBL2, AC009014.3, FAM181A, CTB-14A14.2, PHC1P1, DUX4L33, TTYH2, KCNH2, TBL3, KCNA5, HOXD11, TCEA2, HLA-DPA2, PKDCC, PRKACG, TMEM132A, PDIA4, NALF2, RP11-505K1.1, CCNF, RP11-671M22.4, WDR6, H3C6,
TSC2, FAM171A2, GPR45, ZBTB45P1, PDZD4, RP11-231C14.6, NELL1, RP11-1212A22.1, SEPTIN5, B4GAT1, GPR135, MAGEL2, RP11-834C11.12, DDX54, USH1G, RPTOR, POM121B, DTX1, GPR50, BRAT1, AL034550.1, SCARF2, WDR86, B4GALNT4, KIRREL3,
ANTKMT, FOXO3B, DLX3, NELFB, NT5DC2, AC130709.1, PTPN23, DNPH1, GDF5, H3-4, ADAMTS10, PRRX2, DUSP9, RP4-669P10.19, ZIC4, DNASE1L2, ACP4, NTHL1, PLXNA2, ZNF668, CPXM1, INTS15, ADGRB2, MTHFSD, ATP4A,
CCDC197, TTYH3, ENHO, METTL26, RP11-812E19.14, TRAPPC5, RP4-800G7.2, TEDC2, RPSAP20, MICOS10P4, ISYNA1, PSTK, DDX11L1, PLAC9, SNHG33, C2CD4D, ZNF618, CIZ1, KATNB1, HNRNPA3, ACTR3BP6, LHX5, OOEP, WDR24, RP11-20I23.3,
INPP5E, CDK2AP2P1, CLCN7, SH2D6, NTN3, CRHR2, RP11-1E11.1, DOC2B, METTL24, FZD2, NR5A1, CRAMP1, TGFB3, HNRNPA1L2, LYPLA1P2, SEPHS1P4, FLYWCH1, RAB40C, SPINDOC, RPL12P45, SV2C, SIAH3, ARHGEF17, KBTBD6, NTSR1

Transcription factor: VAX2 (ventral anterior homeobox 2)
